cellsin
Homo sapiens, Harmonizome dataset GeneRIF Biological Term Annotations

Set type: biological term
Association: gene-biological term associations from literature-supported statements describing functions of genes
Measurement: association by literature curation

Genes (8):
- CAV1 (caveolin 1)
- CAV2 (caveolin 2)
- H2AX (H2A.X variant histone)
- HTR6 (5-hydroxytryptamine receptor 6)
- IFNG (interferon gamma)
- IL4 (interleukin 4)
- KRT19 (keratin 19)
- LAT2 (linker for activation of T cells family member 2)
